# nuclear euchromatin

Organism: Homo sapiens
Source: Harmonizome dataset GO Cellular Component Annotations
Set type: cellular component
Association: gene-cellular component associations from curated gene annotations
Measurement: association by literature curation

The dispersed less dense form of chromatin in the interphase nucleus. It exists in at least two forms, a some being in the form of transcriptionally active chromatin which is the least condensed, while the rest is inactive euchromatin which is more condensed than active chromatin but less condensed than heterochromatin. (Gene Ontology, GO_0005719)

Genes (23):
- CTNNB1 (catenin beta 1)
- NR1H4 (nuclear receptor subfamily 1 group H member 4)
- TRNP1 (TMF1 regulated nuclear protein 1)
- H3-5 (H3.5 histone)
- CREB1 (cAMP responsive element binding protein 1)
- TBP (TATA-box binding protein)
- PRDX1 (peroxiredoxin 1)
- SMARCA4 (SWI/SNF related BAF chromatin remodeling complex subunit ATPase 4)
- H1-2 (H1.2 linker histone, cluster member)
- TRIM24 (tripartite motif containing 24)
- H1-0 (H1.0 linker histone)
- H1-3 (H1.3 linker histone, cluster member)
- TRIM28 (tripartite motif containing 28)
- RUVBL2 (RuvB like AAA ATPase 2)
- SIRT1 (sirtuin 1)
- H2AZ1 (H2A.Z variant histone 1)
- NSMF (NMDA receptor synaptonuclear signaling and neuronal migration factor)
- RBMX (RNA binding motif protein X-linked)
- CECR2 (CECR2 histone acetyl-lysine reader)
- H1-1 (H1.1 linker histone, cluster member)
- JUN (Jun proto-oncogene, AP-1 transcription factor subunit)
- CBX3 (chromobox 3)
- ALKBH1 (alkB homolog 1, histone H2A dioxygenase)

Link: http://amigo.geneontology.org/amigo/term/GO:0005719
